Organism: Mus musculus
Source: DIANA-TarBase v9

Targets supported by HITS-CLIP (3):
Krt16, Ubr5, Ywhag

Targets supported by qCLASH (15):
Adam19, Cnpy1, Ebpl, F11r, Gm45861, Hephl1, Igsf21, Lgr4, Rbm22, Rtkn2, Rwdd1, Septin12, Serinc3, Slc25a54, Tmem38b

microRNA: mmu-miR-6240
